GO term: cAMP transport
Species: Bos taurus
Database: Gene Ontology annotations
Description: The directed movement of cyclic AMP (cAMP), into, out of or within a cell.
Identifier: GO:0070730
Synonyms: cyclic AMP transport
Parent terms: is a purine ribonucleotide transport; is a adenine nucleotide transport; is a cyclic nucleotide transport
Aspect: biological process
Evidence codes: IEA electronic annotation

Genes annotated directly (1):
- ABCC5 (ATP binding cassette subfamily C member 5): involved in, IEA
